# mmu-miR-6419

Organism: Mus musculus
Source: DIANA-TarBase v9

Targets supported by HITS-CLIP (17):
Hbegf Hsp90ab1 Casd1 Kpnb1 Septin7 Slc39a3 Ddx39a Golgb1 Mcm7 Arid5b Rock1 Spen Ahcyl2 Mdfic Klhdc10 Mms22l Penk
